Structure: region of the nucleus of the medial longitudinal fascicle
Species: Danio rerio
Database: Alliance of Genome Resources curated wild-type expression
Description: Portion of tissue in the midbrain that will develop into the nucleus of the medial longitudinal fasciculus synencephalon.
Identifier: ZFA:0005871
Parent terms: is a anatomical entity; is a portion of tissue; part of midbrain
Aspect: zebrafish anatomy

Genes expressed here (2):
- b3gat1a (beta-1,3-glucuronyltransferase 1 (glucuronosyltransferase P) a): (Adult, RNA in situ) PMID:27086029
- chst10 (carbohydrate sulfotransferase 10): (Adult, RNA in situ) PMID:27086029
